Organism: Homo sapiens
Source: Rat Genome Database disease ontology annotations
Evidence codes: EXP inferred from experiment; IAGP association of genotype and phenotype; IEP expression pattern; ISO sequence orthology; ISS sequence or structural similarity

Genes annotated directly (2):
- PRPH2 (peripherin 2): IAGP from ClinVar PMID:11139241
- EFEMP1 (EGF-like fibulin extracellular matrix protein 1): EXP from CTD; IAGP from ClinVar; IAGP from OMIM; 6 more

Disease: Doyne honeycomb retinal dystrophy
A retinal drusen characterized by yellow-white deposits (drusen) that accumulate beneath the retinal pigment epithelium in the posterior pole of the eye in a honeycomb pattern and that has material basis in mutations in the EFEMP1 gene on chromosome 2p16.
Identifier: DOID:0060745
Synonyms: DHRD; Malattia Leventinese
Parent terms: is a autosomal dominant disease; is a optic disk drusen; is a retinal drusen
